MTF2 (metal response element binding transcription factor 2)
Homo sapiens, ChEA3 tissue library, lung

Content: genes co-expressed with the factor in samples of this tissue

Co-expressed genes (300):
PHF20, NCBP3, RP11-465N4.2, SRBD1, SMARCE1P1, RP11-771F20.1, RP11-3D23.1, RPL21P112, FGF9, ST13P5, TMEM14DP, SPRYD3, FAM222B, SRP54-AS1, RNGTT, RCVRN, CGAS, ZNF497, RBM41, ZNF594, HMGB1P45, CENPC, AOC4P, TMEM14B, MRE11,
HENMT1, CEP128, DDX50, GLMN, GABPB1, RP11-546B8.5, SRSF7, PHKG1, RP5-994D16.12, RBM15, RP11-849H4.2, RP11-305B6.1, MNAT1, SLC7A9, RALBP1, CWF19L2, PIBF1, HNRNPLL, HSPA8P18, RP11-33B1.1, PRPF40A, CTNNBL1, TIMM8B, LENG9, MARCHF7,
GNB1L, H4C3, SLC7A5P1, CFL1, DNAAF2, RP11-151F5.2, EXOSC3, ST7L, KBTBD12, PRPF38B, PTCD3, HNRNPC, RP11-434D12.1, DDX20, CCDC59, RP11-701I24.1, RAD1, AC006335.11, COMMD10, CAPZA1, FAHD2CP, ASNSD1, KATNA1, ZCCHC7, ZNF394,
MICOS10, TOE1, RRP7BP, THUMPD2, ANKRD39, RBM39, PAXX, AC145212.1, SRRM1, MTND1P15, ATXN7L2, ZNF586, SPDYE21, E2F6, BORCS5, CRLF3, CD58, PPIG, RNF214, CTRL, USP39, NUP35, TRMT10C, RAD51AP1, C2orf69,
DUSP12, LRRC58, MAP1S, GJB7, PDCD2, BBX, RABGGTA, IMMP2L, GPR19, MRPS30, CTC-329H14.1, EDRF1, NUP88, AC005307.3, ZNF816, WDR70, LAMTOR4, ZCCHC4, PMS2P4, EMG1, OR10AE3P, RP11-49P4.7, GATA3, PHOSPHO2, GSTT4,
DCP1B, ZNF800, RP11-1021N1.1, RP11-474G23.1, POLR2D, DUSP11, ITFG2, C1orf52, NPM1P39, NUP54, H3C8, GSTM4, AF131216.1, DBF4, SNRNP27, STK4, CWC27, NPM1P33, SFMBT1, RMND1, KANSL2, EEF1A1P22, EML4, KLHL28, CEP85L,
RPS6KB2, DDX12P, TRMT11, DNAAF8, SINHCAF, H2AC11, HBS1L, RP3-449O17.1, CTD-2290C23.2, CALR3, H2BC13, OBI1, EEF1A1P4, ZBTB35, RPA2, PITX3, CH17-270A2.2, H2AC10P, EEF1A1P7, SLF1, COX7A2, WDR33, ZNF563, NDUFC2-KCTD14, RSBN1,
PPIH, ALG6, ZFP30, WARS2, ZFHX4, MED21, RBM34, RP11-109L13.5, DAP3, RHOH, HSPBAP1, SNRNP40, TPM3, KIF4B, MYO19, INTS13, EMSY, OR8B9P, FAM133B, AURKB, MIER1, ATP5PB, CENPH, ADA, FANCM,
UBE2N, FOXN2, FAM117A, RP1-169K13.3, FIP1L1, RP11-209A2.1, HCRT, CCDC142, CTD-2139B15.1, NUP43, MAGOHB, MECR, ZNF136, GPHN, GARIN5A, HAPLN2, PPIL4, H2BC7, RP11-96L14.8, PRIM1, EED, THEM4, ZBTB24, RP5-862P8.3, NOP58,
COL27A1, ANKRD36B, APTX, H2BC4, AFG2A, APBA3, UNCX, KCNA4, SP4, RP11-464D20.2, H2AC3P, NDUFA12, RP3-342P20.2, CCNH, TAF13, H2BC15, HDDC2, PTPN4, SRSF10, SART3, EIF5AP2, FAM120B, VSIG8, RHEBL1, CD96,
CTDSPL2, RNF138, SKAP1, PMS2, LEKR1, ACTG1P17, RTEL1, RPF1, SLC4A7, RIOK1, RP13-93L13.2, MIS18BP1, CDC14A, POLR2F, ZNF613, ZNF786, ZNRF2P3, CLNS1A, RLF, ARHGEF39, RP11-277P12.6, ARL6IP6, SRPK2, RP11-77K12.1, SUPT3H,
LRPPRC, ACTG1P14, RCC1, MSH2, RFC5, ARID4B, CDC73, AC006538.4, HERPUD2, CCDC18, RP11-475E11.9, DDX27, TIMM9, ZNF699, HSPA8P7, CNOT4, ADGRF3, CTB-60B18.22, GALT, BOLA2P1, LSM8, ZNF490, DHX37, CEP83, MCOLN2
